Organism: Mus musculus
Source: Mouse Genome Informatics, Mammalian Phenotype annotations of single-gene genotypes

Genes whose perturbation gives this phenotype (1):
- Pax3 (paired box 3): Pax3<Sp-d>/Pax3<Sp-d> PMID:14170406

Phenotype: caudal rachischisis
congenitial fissure of the vertebral column at the caudal end of the body
Identifier: MP:0009245
Parent terms: is a abnormal neural tube morphology
